traversing start control point of mitotic cell cycle
Nakaseomyces glabratus CBS 138, Gene Ontology annotations

A cell cycle process by which a cell commits to entering S phase via a positive feedback mechanism between the regulation of transcription and G1 CDK activity.

Identifier: GO:0007089
Parent terms: is a positive regulation of G1/S transition of mitotic cell cycle
Aspect: biological process
Evidence codes: IEA electronic annotation

Genes annotated directly (2):
- CAGL0F01397g: acts upstream of or within, IEA
- PHO85 (cyclin-dependent serine/threonine-protein kinase PHO85): acts upstream of or within, IEA
